Organism: Homo sapiens
Source: DisGeNET, all sources
Class: Congenital Abnormality

Score below 0.1, mostly text-mined (8):
- AGTR2 (angiotensin II receptor type 2)
- AGTR1 (angiotensin II receptor type 1)
- ATM (ATM serine/threonine kinase)
- EPHA4 (EPH receptor A4)
- EPHA7 (EPH receptor A7)
- GATA2 (GATA binding protein 2)
- SLC33A1 (solute carrier family 33 member 1)
- PGR-AS1 (PGR antisense RNA 1)

Disease: Megaureter
UMLS: C4049615
